Hepatitis C virus isolate HC-J4: curated Gene Ontology annotations
Source: UniProt-GOA
Evidence codes: EXP inferred from experiment; IDA direct assay; IMP mutant phenotype; IPI physical interaction; ISS sequence or structural similarity

host cell cytoplasm (cellular component, GO:0030430)
- O92972 (Genome polyprotein): located in, ISS; located in, IDA PMID:16007207

host cell cytosol (cellular component, GO:0044164)
- O92972: located in, IDA PMID:11773402

host cell endoplasmic reticulum membrane (cellular component, GO:0044167)
- O92972: located in, ISS

host cell lipid droplet (cellular component, GO:0044186)
- O92972: located in, ISS

host cell membrane (cellular component, GO:0033644)
- O92972: located in, IDA PMID:11773402

host cell mitochondrial membrane (cellular component, GO:0044191)
- O92972: located in, ISS

host cell mitochondrion (cellular component, GO:0033650)
- O92972: located in, ISS

host cell nucleus (cellular component, GO:0042025)
- O92972: located in, ISS; located in, IDA PMID:16007207

host cell perinuclear region of cytoplasm (cellular component, GO:0044220)
- O92972: located in, IDA PMID:15364941

host cell plasma membrane (cellular component, GO:0020002)
- O92972: located in, ISS

14-3-3 protein binding (molecular function, GO:0071889)
- O92972: enables, IPI with UniProtKB:P35213 PMID:10644344; enables, IPI with UniProtKB:P62258 PMID:10644344

ATP hydrolysis activity (molecular function, GO:0016887)
- O92972: enables, ISS

SMAD binding (molecular function, GO:0046332)
- O92972: enables, IPI with UniProtKB:P84022 PMID:16007207

molecular adaptor activity (molecular function, GO:0060090)
- O92972: enables, EXP PMID:22543239; enables, EXP PMID:23947833; enables, IPI with UniProtKB:O00499 PMID:22543239

protein binding (molecular function, GO:0005515)
- O92972: enables, IPI with UniProtKB:O92972-PRO_0000278748 (occurs in host cell membrane) PMID:23841474; enables, IPI with UniProtKB:P06240 PMID:14993658; enables, IPI with UniProtKB:P06241 PMID:14993658

protein kinase C binding (molecular function, GO:0005080)
- O92972: enables, IPI with UniProtKB:Q16513 PMID:15364941

protein kinase activator activity (molecular function, GO:0030295)
- O92972: enables, IDA (has input UniProtKB:P04049) PMID:10644344

protein kinase binding (molecular function, GO:0019901)
- O92972: enables, IPI with UniProtKB:P19525 PMID:11773402; enables, IPI with UniProtKB:Q5VT25 PMID:10644344

ribonucleoside triphosphate phosphatase activity (molecular function, GO:0017111)
- O92972: enables, ISS

symbiont-mediated suppression of host receptor-mediated signal transduction (biological process, GO:0075111)
- O92972: involved in, IMP PMID:16007207
